# photoreceptor cell outer segment organization

Organism: Canis lupus familiaris
Source: Gene Ontology annotations
Aspect: biological process
Evidence codes: IBA biological aspect of ancestor; IEA electronic annotation; ISS sequence or structural similarity

A process that is carried out at the cellular level and results in the assembly, arrangement of constituent parts, or disassembly of the outer segment of a photoreceptor cell, a sensory cell that reacts to the presence of light. The outer segment of the photoreceptor cell contains the light-absorbing materials.

Genes annotated directly (4):
- CDHR1 (cadherin related family member 1): involved in, IEA
- PCARE (photoreceptor cilium actin regulator): involved in, IBA; IEA
- RP1 (RP1 axonemal microtubule associated): involved in, IBA; IEA; ISS
- RP1L1 (RP1 like 1): involved in, IBA

Identifier: GO:0035845
Synonyms: photoreceptor cell outer segment organisation; photoreceptor outer segment organization
Parent terms: is a cellular component organization; part of photoreceptor cell development
